GO term: MBF transcription complex
Species: Candidozyma auris
Database: Gene Ontology annotations
Description: A protein complex that binds to the Mlu1 cell cycle box (MCB) promoter element, consensus sequence ACGCGN, and is involved in regulation of transcription during the G1/S transition of the cell cycle. In Saccharomyces, the complex contains a heterodimer of the DNA binding protein Mbp1p and the activator Swi6p, and is associated with additional proteins known as Nrm1p, Msa1p, and Msa2p; in Schizosaccharomyces the complex contains Res1p, Res2p, and Cdc10p.
Identifier: GO:0030907
Synonyms: DSC1 transcription factor complex; MBF; Mlu1-box binding factor
Parent terms: is a RNA polymerase II transcription regulator complex
Aspect: cellular component
Evidence codes: IEA electronic annotation

Genes annotated directly (1):
- B9J08_004661: part of, IEA
